Organism: Drosophila melanogaster
Source: Alliance of Genome Resources curated wild-type expression

Genes expressed here (2):
- ct (cut): (embryonic stage 12, immunohistochemistry) PMID:1977661
- Root (Rootletin): (late embryonic stage, immunohistochemistry) PMID:26483560

Further genes annotated to more specific terms (2):
IFT46, Oseg2

Structure: lesA neuron
Sensory neuron of the larval peripheral nervous system that innervates a lateral external sense (les) organ. These neurons are found in the thoracic and abdominal segments and they are the ventralmost les neurons (Dambly-Chaudiere and Ghysen, 1986).
Identifier: FBbt:00002012
Synonyms: les A
Parent terms: is a larval intersegmental nerve sensory neuron; is a larval external sense organ sensory neuron
Child terms with annotated genes: abdominal lesA neuron (2)
